# positive regulation of mitotic metaphase/anaphase transition (GO:0045842)

Organism: Caenorhabditis elegans
Source: WormEnrichr library Coexpression Predicted GO Biological Process 2018
Set type: genes predicted for the term from their co-expression with genes already linked to it

Genes (16):
ari-1.4, air-1, wee-1.3, rfc-3, plk-1, cdk-1, zen-4, rpa-2, act-2, pig-1, drsh-1, pcn-1, lin-54, dscc-1, mei-1, rad-51
